# anion transmembrane transporter activity

Organism: Homo sapiens
Source: Harmonizome dataset GO Molecular Function Annotations 2015
Set type: molecular function

Catalysis of the transfer of a negatively charged ion from one side of a membrane to the other. (Gene Ontology, GO_0008509)

Genes (265):
ANO9 SLC7A14 SLC4A3 SLC38A1 GABRA6 CLCN3 SLC1A5 SLC23A2 SLC26A11 LRRC8A SLC17A7 SLC36A3 GABRD SLCO1A2 SLC7A5 SLC23A1 SLC17A3 VDAC2 SLC26A8 BSND SLC16A1 SLC36A1 NMUR2 AQP9 ANO7
GABRQ SLC22A4 SLC7A7 RHCE ABCC2 SLC6A5 SLC25A10 SLC16A4 SLC10A5 SLC4A2 ANO1 SLC16A13 SLC13A3 SLC4A9 GABRA5 SLC25A42 SLC16A8 SLC1A2 SLC3A2 SLC4A11 SLC7A2 SLC7A8 SLC10A4 SLC34A1 SLC1A1
CLCC1 SLC36A4 SLC26A2 SLC12A3 SLC25A15 GABRA3 SLC4A10 ANO8 CLIC1 GABRA4 SLC6A8 ANO6 SLC26A4 GABRG3 SLC25A12 SLC43A2 SLC22A3 GLRA2 SLC26A10P SLC16A11 SLC7A3 SLC13A4 SLC6A19 SLC16A14 SLC10A6
SLC12A9 TTYH3 CLCA4 SLC26A9 SLC25A17 CLCNKA SLC25A22 SLC17A8 SLC38A6 TTYH2 SLC66A1 ANO3 SLC12A4 SLC44A2 SFXN5 SLC20A2 GABRG2 ANO2 SLC6A12 CLCNKB VDAC3 SLC16A12 CCT8L2 SLC6A11 SLC12A5
GLRB BEST2 SLC16A2 SLC38A5 SLC5A7 TTYH1 CLCA1 SLC43A1 ANO5 SLC15A4 SLC13A1 SLC35A3 APOL1 SLC20A1 AQP6 AQP1 AKR1C4 SLC17A2 CLIC3 SLC22A9 SLC17A6 ADAMTS8 SLC4A5 GLRA4 GABRB3
AZIN2 SLC22A1 RHBG OAZ3 SLC12A1 PEX3 MPC1 FXYD1 SLC6A1 SLC22A8 SLC22A2 SLC26A6 SLC38A11 GABRR1 SLC6A20 CLIC5 SLCO1B3 GLRA3 CLCN4 CLIC4 CTNS SLC25A3 SLC16A3 SLC22A5 SLC7A9
SLC6A14 GABRP SLC36A2 CFTR GABRB2 SLC34A3 SERINC2 SLCO2B1 SERINC5 SLC7A10 VDAC1 PCYOX1 CLIC6 SLC26A1 SLC38A10 ANO4 CLCN2 SLC5A5 CLCN5 CLCA2 GABRG1 SLC18A2 SLC17A1 GLRA1 GET3
SLC34A2 GABRA2 SLC18A3 SLC1A4 SLC12A7 SLC38A4 CLCN7 SLC38A3 SLC7A13 SLCO1B1 SLC22A7 SLC7A4 CLCN6 ABCA1 ANKH ABCC11 SLC16A7 SLC32A1 SLC7A11 CLCN1 RHCG PDPN SLC35B2 ABCB11 SLC1A3
FXYD3 SLC38A2 SLC22A16 SLC38A8 SLC13A5 SLC6A9 SLC7A1 BEST4 SLC17A5 SLC25A6 SLC26A5 SLC1A6 SLC17A4 SLC10A3 SLC4A4 GABRE SLC4A8 SLC61A1 SLC10A1 SLC26A7 RHAG SERINC1 SLC6A15 SLC16A6 SLC25A11
SLC3A1 SLC12A2 SLC25A24 GABRB1 SLC6A4 SLC7A6 SLC26A3 SLC13A2 SLC44A1 SLC25A13 SLC4A7 GABRR2 SLC12A6 SLC38A7 OCA2 RHD SLC35A1 SLC38A9 SLC4A1 SLC22A11 ABCC3 SERINC3 SLC22A6 MPC2 SLCO2A1
SLC1A7 SLC6A13 ANO10 SLC10A2 ABCC5 SLC16A9 BEST1 SLC6A3 BEST3 GABRR3 SLC35B4 CLIC2 SLC25A1 SLC16A5 GABRA1

Link: http://amigo.geneontology.org/amigo/term/GO:0008509
